# NUDHL1

Organism: Homo sapiens
Source: Harmonizome dataset CCLE Cell Line Gene Expression Profiles
Set type: cell line
Association: gene-cell line associations by differential expression of gene across cell lines
Measurement: gene expression by microarray

cell line derived from haematopoietic_and_lymphoid_tissue (Cancer Cell Line Encyclopedia)

High expression (809):
GLRA3, C9orf57, LINC00477, HSF5, NAT16, BMF, MYO7B, MARF1, FCMR, LRRC25, GPR34, ASB2, PIK3R6, IPCEF1, NCR3, SHISAL2A, MPV17L2, KLRC3, NFATC1, CD52, ATXN7L2, EXOC3, DDN, MID1IP1, CAMK1,
CXXC1, HIC1, WWC3, LMBR1L, PGGHG, LOC374443, WDR81, KDM4B, RNF41, MOB3A, TAMM41, DNAH1, TNF, ABHD14B, OXNAD1, SEMA4D, CERS5, DDX23, MBD1, CACNA2D4, PTPN6, TBC1D22A, LETMD1, CKLF, MYBPC2,
CSNK2A2, SNHG29, LSM11, ACRBP, PFKM, TNFRSF13C, MPEG1, IGLV3-1, CFAP53, SCARNA2, FCRL5, BORCS5, HTR2B, CLECL1, SEPTIN9, NOB1, TLR8-AS1, SEL1L3, ARF3, LOC100131496, STAMBPL1, CAAP1, LSP1, ATP5MC2, DYRK4,
SESN1, NFATC3, IRAK4, XYLT1, SLC9A5, LRRK2, GPR61, KLRC4, MTMR14, BANK1, CD79A, PFDN5, TSPAN33, LOC100288152, CD19, CD180, MMP17, FBXO41, HLA-DRB6, ARHGAP9, FCRL4, KANSL2, ASB8, DOCK8, ZNF384,
MIER2, IZUMO4, RCBTB2, TSC22D4, APTX, PTPRCAP, ST6GALNAC6, MYG1, NEIL1, TRPM4, POFUT4, HAPSTR1, PRKAG1, KIAA2013, SHISA8, UBE2R2, CAMTA2, DACT3, LIMD2, HDAC3, GPR82, LOC339352, RGS19, POLR3D, REM2,
KDM4C, ASPNAT, ADAP2, STIM1, IFNLR1, RNASE6, HACD4, SLC15A3, KDM6B, SLC25A38, PPP1R10, LRRC41, GPI, HLA-E, LOC100505564, PPM1M, KPLCE, PHB2, GUCD1, SIPA1, BCL2L11, ANGPTL6, GLDC, RFX3, IFNGR1,
SNORA68, ZFP36L1, FOXK1, BCAS4, INPP5D, DNAJC14, RPP25L, C3orf62, FGD4, ZNF296, DUSP16, VASH1, C16orf86, ANKZF1, CALHM1, MIOX, ARHGAP25, HLA-DMB, PNRC1, GPER1, NFX1, SUSD3, SBF1, ACP5, PDE1B,
KIRREL3-AS3, GGA1, B4GALT1, SLC9B2, CYBB, ZNF581, CDK5R1, BCAT2, PIK3IP1, HLA-DRA, ALDOC, TNFRSF13B, HLA-F-AS1, ALOX5AP, STOML2, OPRL1, ADAM28, ITGB2, PLAGL2, ZSCAN10, TFB1M, FLT1, ADIPOR2, TBX21, JAGN1,
TRAJ41, SLC35D1, SLC66A2, LPXN, PPP1R18, TNNI2, MAST3, ENTREP3, PLEKHO2, CLIP2, CD48, COX14, VHL, HLA-DMA, MRPL44, NUP210, STAT6, GATD3, SMIM14, ADAM29, LPIN1, WRAP73, LTB, VAV2, DCP1B,
LPAR5, TCP10L, TLE3, RCVRN, PER1, CNPY3, GCNA, CD209, CORO1A, NCF4, PAN2, CCR6, LYL1, GPR50, GRAP, EZH1, SNRPA, LOC728175, TRIB2, ANKRD44, EVI2A, DOCK6, NFATC4, PCBP2, PDE4A,
TRMT1, UNC45A, HLA-DRB1, BAZ2A, TBC1D10C, C3orf36, LEPROTL1, CMTM1, GPR32, MOGAT2, MRPS27, GPR146, BLOC1S4, ISL2, DESI1, IPO8, KRTAP19-3, PTPRO, IGBP1, SLC38A1, BTG1, CCM2, FCGR2B, TAS1R2, TNFRSF1B,
SP1, RHOG, TBC1D9, CYTIP, DEAF1, MGC16275, CCNT1, KCND1, DENND6B, PCBP1, RHOH, EVL, ITGAX, TRAC, MCRS1, ZNF318, ZNF622, CRTC3, SMAGP, SH3BP1, MRPS30, TCP11L2, ABCB4, ELOF1, INTS13,
NSUN4, NSMCE3, SNORA74A, ANGEL1, TOP3B, CD53, MYLIP, TPI1, ASMTL, PIGR, GEMIN7, SLC7A7, H4C5, RHEBL1, CYTH4, KCNK13, FMNL3, KCTD5, DDX11, IGHD, SYPL1, POLR1E, RNASET2, CABP4, RAD51B,
R3HDM4, HLX, CYRIA, BCS1L, CAPN10, NAT10, CHPT1, IL10RB, DYM, EVI2B, IKBKB, YPEL3, CCDC32, CLEC2B, ITSN2, TRIM65, RAB5B, STAT2, SLC25A26, FCRLA, SNAP23, ATG101, HNRNPCL1, NIBAN3, LOC728613,
DOT1L, LOC100507501, UHRF2, XTBD1, SIGLEC1, MEPCE, UBXN11, ASPHD2, MOB2, ESYT1, PPIL6, BORCS6, ZNF580, CD69, IGHM, RPS6KA1, TMSB4Y, LRRN3, CCDC78, IGLV3-10, TAF8, ITM2C, PEX5, SHMT2, POLR2A,
CDK2AP2, SELENOO, TRANK1, TMEM143, CNDP2, OR7C1, HHEX, AICDA, LTA, TNFRSF10A-DT, NELFA, TTBK2, AKNA, ZBTB48, USP5, GH1, ABTB1, MON1B, TRIM41, FAM53C, LRRC32, WHRN, FUT2BP, MFNG, LHX4,
LRCH4, ARPC4, CD37, GPN2, SLAMF6, MADD, SPACA7, NDE1, TLR6, PPP1R16B, CD22, SLC6A13, LIMS2, ZHX2, ADORA2A, IFNGR2, PFKFB4, POLR1D, FBXO46, UBALD2, LINC00593, YPEL4, STAC3, C2orf81, KDM3A,
REG3G, RASGRF1, DOK3, GPR65, GBP2, ITPRIPL1, IRAK2, CMTM3, NARF, SUSD1, TBC1D14, FRMD1, TMEM198B, GDF11, ITGAE, CMTM2, RXFP3, FBXO6, MYCBPAP, IKZF2, AFF3, CLK3, EDEM1, MYO9B, POLR1C,
PP12613, ARRDC2, TMT1A, BLNK, KREMEN2, MBP, PLCG2, PIF1, TCF3, HMCN2, ALDOA, SREBF2, DGKD, MARCHF9, DDIT4, IRF2, RIN3, CSGALNACT1, PDXP, SEBOX, NPRL2, MRM3, SARAF, CD300C, PVT1,
CRAMP1, CHAC1, LRTM2, HLA-DOA, WDFY4, JSRP1, PYHIN1, ERICH1, YDJC, HLA-DPB1, CSRNP1, AXIN1, MTMR12, SMG6, WNT1, WAS, TNFSF9, CRTC2, TBCD, LOC100506469, SCN3A, MRPL10, EGR4, ADARB2-AS1, SSH2,
NAPSB, MTNR1B, ORAI2, LAPTM5, RBM10, MGRN1, AMZ1, SOX5, ZPR1, MTSS1, ZNF142, CD70, CARM1, FCER2, NAB2, CD1D, WIPF1, SIGLEC10, CD207, NIPA1, COL4A3, BPIFC, H3-4, AGO4, ALKBH5,
TTI2, ZNF589, ATM, EGR2, PUS7L, EGR3, VPS33B, TFCP2, ARRB2, NXPE1, TRAFD1, TERF2, RAB33A, MRGPRX4, WNK1, MZT2A, LOC154872, FMNL1, LYN, DHX30, PTH, CD79B, CASP10, RNF113A, PAOX,
PPM1K, GALNTL5, WARS1, RNF38, RPUSD3, RPL28, IFITM2, DENND1C, DRAM2, FOXN1, RPS6, NECAP1, IL16, ZCCHC7, MSL3, ARGLU1-DT, HLA-DPA1, ATP6V1H, USF2, H3C11, BCORL1, TRMU, SNX22, SNCB, SPI1,
RPL38, NFKB1, SPRR4, SPRYD4, TMEM107, SLC27A5, SLC2A3, CXCR4, LOC730236, HCK, PDCD11, TADA3, CCDC42, SLX9, KCNN3, DPF2, GPT2, TMEM268, ASPRV1, FGD3, MIEF1, SIGLECL1, SGSM2, ITGB7, MGAT3,
PHACTR1, ARMH3, LOC155060, ZNF317, CIMIP2B, CLPP, BTK, TMEM161A, PARVB, VGLL4, FCRLB, PIK3CD, USP3, ARSF, NFKBIL1, CLCN4, CAMK1D, POLL, DAPK2, BTNL2, SLC8B1, ZNF579, CYSLTR1, TFEB, CARD11,
SH3TC1, ADM5, SRCAP, C19orf44, MYH13, HSH2D, IRAG2, GPR15, GTSF1, H3C7, THG1L, KRT73, DUS2, CYB561D1, NLRC5, PHAF1, BCKDHA, GAS7, TESK1, ICOSLG, TBC1D25, SLC61A1, RPL3, TGFB1, RCSD1,
AOC2, PTPRC, MKNK2, TCL1B, SMARCC2, ECHS1, MRPS25, THAP3, ATP6V1G1, FKBP11, ARF6, HILPDA, AADACL2, MCMBP, ATP13A5, CARD19, CFAP119, HPD, RASSF2, ZNF394, IMPDH2, HDAC7, TOR4A, SYCE3, RETREG3,
IGLL3P, NFKBID, STK11, PTEN, NOTCH4, INPPL1, GPSM3, AKAP8L, HK2, CELSR3, PIK3CG, HCST, WAPL, LGALS9, IGLV3-19, SRF, CIMAP1A, CEACAM21, C16orf78, ZFP36, GTF2E2, FOXK2, SCN4A, N4BP3, ZKSCAN4,
CALCOCO1, MAS1L, CHD4, BTBD2, LOC100507534, B9D2, ZNF343, LOC286367, TSC22D3, TRRAP, CCDC127, CLCN6, LONRF1, XPC, LDLRAP1, UBE2M, NT5C1B, CLEC2D, ZC3H12D, RASGEF1B, IGLV2-14, CHCHD4, OXCT1, DRC7, CCNB1IP1,
KMO, IL3, FHIT, TLN1, NPW, MLF2, RNPEPL1, ANKLE1, MAP4K1, MPI, PCBP1-AS1, IL38, SPATA31E1, TMCO6, LOC100130458, LOC100506679, SLC4A1, PARP15, DCANP1, SYVN1, FGF4, BEND4, TRMT44, LOC648987, GID4,
MIR600HG, ARHGAP30, LAG3, ZNF341, IGLV5-45, ELK1, SMARCD1, CTDP1, GPR18, SGSM3, PLEKHA2, MRPS2, HTR3C, TUFM, PLXNC1, SS18L2, TEPSIN, RPS11, APOBEC3C, AGER, SNX18, NOP2, CWF19L1, PXK, ACAP1,
YARS2, SPIB, PRR22, MON1A, ST8SIA4, POLR2H, ADCY6, GSX1, TBC1D9B, THOC5, FAM216B, CLDN15, LOC100505878, CNDP1, B3GNT7, SRGAP2, CHMP7, RGR, BHLHE40, PHYKPL, TRABD, SLC43A1, TNFRSF11A, LOC100507424, LOC100507616,
PPIE, ELP3, CCDC38, ZDBF2, MTHFR, PYM1, PRSS55, RNF44, POU2F2

Low expression (276):
KIDINS220 SLC20A1 FANCL PSMD1 NCK2 ZBED8 HTATSF1 HIBCH WDFY3 SLC2A4RG MAPK6 GPSM2 SLC44A1 ZNF350 IFT52 PGM3 TMTC3 PKP4 CLDN20 ACAD9 ECT2 TMEM14A DYNC1LI2 GORAB FICD
STXBP4 ST7-AS1 SAXO6 BRIP1 ZNF540 DEXI CABLES2 ABCD3 BLZF1 PIGK TMCC1 RAB23 IFT80 GALNS ASPH YWHAB TRAK2 CCDC22 LIN7B ROGDI ZNF205 UTP20 FDX2 NUP35 EFHC1
RBFOX2 ABHD2 LANCL1 PSRC1 IFT25 DYNLL1 WBP4 UNC13B TSPAN4 YES1 PTPDC1 SANBR ANLN NAB1 CCDC14 ZNF239 TXNDC9 ACP2 STAT1 AIMP1 HTR2A SSR3 SPIN1 SPDL1 PLA2G12A
TNPO1 PRELID2 PIGX RPE TK1 SDF2L1 ANO10 GNL2 TIGD2 SDAD1 MORC4 GOLIM4 RRP15 IL6ST CAPRIN2 LAMP2 ATP1B1 H2AZ2 BTBD7 STK3 MTERF2 INPP5A ZNF12 SEPTIN8 CEP78
MCUR1 TAX1BP1 ZBTB8A IGHV4-34 TSPAN17 CCNE2 HSP90AA1 PPP3R2 ANKRD50 TFRC HAT1 BICC1 VPS54 ZNF281 SLC30A9 ASH1L LEPROT CCDC138 IMPACT PIR CRYBG3 NT5DC1 PAK1IP1 ZNF77 UBLCP1
NUCKS1 IFT56 USP16 TUBGCP5 FKTN BAZ2B CROT UGP2 BPHL AZI2 TPMT HCG18 ACSL3 FPGT CASP6 KLF3 PGRMC1 SNX24 FNIP2 ALDH3A2 BCAS2 MAP4K3 YOD1 SPINK7 KIF23
NBEAL1 ZNF367 ERVK13-1 MGST3 TBC1D8 VPS26A MSANTD3 DAGLA TRAV27 TAF9B SIRAL1 YTHDF2 RBM45 FNDC3B PGAP1 MYADM ABHD11 CALM2 ZNF565 DNAL1 CCNYL1 TAF13 TPR GMFB EIF2S1
RNF130 EXT1 RPGRIP1L SPRTN ZNF426 ATP9A GNS APP FAM177A1 SEPTIN10 RAB22A C4orf33 LOC100506014 SRP9 ERLEC1 DOLK SLC12A7 TOPBP1 LOC730101 TOR1AIP2 SLC22A5 HNRNPLL HSF4 TIPRL DHX36
KIFBP ANKRD9 NKIRAS1 KLHL27 RTKN2 NCAPG2 TASOR2 SLK RAVER2 C2orf69 CLDN12 MFSD6 ZNF252P NFE2L2 MIMS2 IDH1 COMMD2 ZNF674 CEP19 ADGRA3 FRK NHSL3 PKN2 SGO2 COX20
ZNF669 LOC400654 YAE1 CTTNBP2NL PIK3CB SLC39A1 ZNF780A MED7 WFDC5 NEDD1 PSMA7 ZBED5 TMEM263 GFM1 TCEAL1 PIMREG CRY1 SESTD1 SYNM ENOPH1 EID2 SMC3 CLTC PDCD10 ZC3H14
MRPL1 SLC35B1 YIPF6 B3GLCT ZFYVE16 TRIM37 OSBPL1A COMMD8 BCKDHB ZNF331 FAT1 MFN1 SLC25A16 GPAM PECR BIRC2 CSE1L TMED7 SUCO GLCE LRRCC1 VBP1 FOLH1 EPHA3 ARHGAP12
RIC8B
